Disease: gastritis
Species: Homo sapiens
Database: Alliance of Genome Resources disease annotations
Description: A stomach disease that is an inflammation of the lining of the stomach.
Identifier: DOID:4029
Synonyms: Gastritides
Parent terms: is a gastroenteritis; is a stomach disease
Child terms with annotated genes: eosinophilic gastroenteritis (2); bacterial gastritis (6); alcoholic gastritis (5); atrophic gastritis (7)
Evidence codes: IAGP association of genotype and phenotype; IEA electronic annotation; IEP expression pattern

Associated genes (13):
- CCL2 (C-C motif chemokine ligand 2): implicated via orthology, IEA based on Ccl2 (Rno)
- NOD2 (nucleotide binding oligomerization domain containing 2): implicated, IAGP PMID:20230816
- PTGS2 (prostaglandin-endoperoxide synthase 2): implicated via orthology, IEA based on Ptgs2 (Rno)
- NFKBIA (NFKB inhibitor alpha): implicated via orthology, IEA based on Nfkbia (Rno)
- CBLIF (cobalamin binding intrinsic factor): implicated via orthology, IEA based on Cblif (Rno)
- IL32 (interleukin 32): marker, IEP PMID:22890997
- ARPC1B (actin related protein 2/3 complex subunit 1B): implicated, IAGP PMID:23292007
- TRPV1 (transient receptor potential cation channel subfamily V member 1): marker via orthology, IEA based on Trpv1 (Rno)
- MIR155 (microRNA 155): marker, IEP PMID:29250766
- CXCL8 (C-X-C motif chemokine ligand 8): implicated, IAGP PMID:20380014
- TRPA1 (transient receptor potential cation channel subfamily A member 1): marker via orthology, IEA based on Trpa1 (Rno)
- TNF (tumor necrosis factor): implicated via orthology, IEA based on Tnf (Rno)
- GSTM1 (glutathione S-transferase mu 1): implicated, IAGP PMID:15112335

Further genes annotated to more specific terms (15):
MIR375, HLA-DQB1, PTPN11, PTH, IL6, ATP4B, MIR146A, GSR, IL5, HLA-DRB1, JAK2, CCL26, TREM1, NOS2, GPX2
